maltose:proton symporter activity
Schizosaccharomyces pombe, Gene Ontology annotations

Enables the transfer of a solute or solutes from one side of a membrane to the other according to the reaction: maltose(out) + H+(out) = maltose(in) + H+(in).

Identifier: GO:0005364
Synonyms: maltose:hydrogen symporter activity
Parent terms: is a carbohydrate:proton symporter activity; is a maltose transmembrane transporter activity
Aspect: molecular function
Evidence codes: IDA direct assay

Genes annotated directly (1):
- sut1 (plasma membrane sucrose/maltose:proton symporter Sut1): enables, IDA PMID:11136464
